Organism: Caenorhabditis elegans
Source: WormEnrichr library Anatomic Associations WormBase 2018
Set type: genes associated with an anatomical structure

Genes (10):
dkf-2, eat-4, glr-1, glr-5, lgc-53, pdfr-1, ser-1, tol-1, unc-103, vab-3

Gene set: URYVL(WBbt:0004920)
